# C[Nle-Arg-D-Nal(2')-Arg-Trp-Glu]-NH2

Organism: Homo sapiens
Source: Probes & Drugs

Targets (4):
- MC4R (melanocortin 4 receptor): cellular pActivity 6.7
- MC3R (melanocortin 3 receptor): cellular pActivity 8.59
- MC1R (melanocortin 1 receptor): cellular pActivity 5.82
- MC5R (melanocortin 5 receptor): cellular pActivity 8.64
